Organism: Bos taurus
Source: Gene Ontology annotations
Aspect: molecular function
Evidence codes: IEA electronic annotation

Genes annotated directly (2):
- SIRT1 (sirtuin 1): enables, IEA
- SIRT3 (sirtuin 3): enables, IEA

GO term: NAD-dependent protein lysine delactylase activity
Catalysis of the reaction: H2O + N6-lactoyl-L-lysyl-[protein] + NAD = L-lysyl-[protein] + nicotinamide +2''-O-lactoyl-ADP-D-ribose, transfering a lactoyl group attached to a lysine residue in a protein to NAD.
Identifier: GO:0141208
Parent terms: is a NAD-dependent protein lysine deacetylase activity
